microRNA: mmu-miR-674-5p
Species: Mus musculus
Database: DIANA-TarBase v9

Targets supported by HITS-CLIP (170):
Abcd1, Abi1, Adar, Adcy7, Adnp, Agps, Ak1, Akt1, Anapc1, Ankrd11, Anxa5, Ap2a1, Appbp2, Arhgap30, Arrb2, Atp5f1a, Bcl7c, Bclaf1, Bmf, Camsap2, Cap1, Carmil1, Casd1, Casp6, Cbr4,
Ccdc186, Ccdc88a, Cisd2, Clcf1, Cltc, Copb1, Copg1, Copg2, Cpsf6, Cpt1a, Crebzf, Dcaf5, Ddx24, Dennd4b, Dnajc13, Dst, Echs1, Ecpas, Eif3i, Eif5, Etf1, Far1, Fgf13, Flna, Fndc3a,
Fndc3b, Fstl4, Gabpa, Gan, Ganab, Garre1, Gatad1, Gm20716, Gm45928, Gnptab, Gpat4, Gramd1b, Hapstr1, Hcfc1, Hivep1, Hnrnpdl, Hnrnpul1, Hsd17b11, Hsdl2, Huwe1, Id2, Irf2bpl, Itga8, Ivns1abp, Kif3b,
Kif5b, Klhl21, Kmt2c, Kmt2d, Kpna4, Lair1, Lmbrd2, Lmna, Lpgat1, Lrrfip1, Lrtm1, Macf1, Mapk6, Mcm4, Mdh1, Med13, Med13l, Mga, Mgat5, Mrps18c, Mrps5, Mtfr1l, Myo18a, Myo9a, Ncoa2,
Nfatc3, Nfic, Nipbl, Nol4l, Pcnx3, Pdgfd, Pdp1, Phlpp1, Pja2, Plag1, Plec, Ppm1a, Ppp2ca, Psmc2, Pxmp2, Qsox1, Rab10, Rlim, Rmnd5b, Rnf220, Rpf1, Rreb1, Samtor, Sec24c, Sh3gl1,
Sh3pxd2a, Sin3a, Slc12a6, Slc23a2, Slc25a11, Slc31a2, Slmap, Smu1, Snapc4, Snrnp200, Snrpd2, Sp3, Spen, Srrm2, Supt16, Syne1, Tango6, Tbc1d9, Tbcd, Tent4b, Tln1, Tmc7, Topors, Trim37, Trip11,
Tsc1, Ttn, Ttyh3, Txndc11, Ubap2l, Ube2w, Ubr4, Vegfb, Virma, Washc4, Wbp1l, Wdr48, Wdr91, Wsb2, Xbp1, Ywhae, Ywhaz, Zeb1, Zfp706, Zfp800

Targets supported by HITS-CLIP, qCLASH (1):
Pbrm1

Targets supported by qCLASH (31):
Qng1, Ankrd60, Ulk1, Zfp142, Mtdh, Dynlt1c, Tmem192, Mycbp2, Scaf4, Gm21833, Ppil2, Dhx15, Ccnf, Eef2, Nelfa, Kdm6a, Slain2, Gigyf1, Cacul1, Jmjd1c, Ramp2, Acsf2, Anp32e, Msi2, mt-Co1,
Nckap1, Sclt1, Ptma, Gtf2f2, Rpia, Chmp2a
